RNA-mediated gene silencing (GO:0031047)
Mus musculus, miEAA, GO Annotations indirect mature

microRNAs (53):
- mmu-miR-5108
- mmu-miR-34b-5p
- mmu-miR-466i-3p
- mmu-miR-133a-3p
- mmu-miR-5116
- mmu-miR-30d-5p
- mmu-miR-329-3p
- mmu-miR-466e-3p
- mmu-miR-495-3p
- mmu-miR-30b-5p
- mmu-miR-5101
- mmu-miR-503-5p
- mmu-miR-466m-3p
- mmu-miR-448-3p
- mmu-miR-19b-3p
- mmu-miR-466o-3p
- mmu-miR-466q
- mmu-miR-669j
- mmu-miR-466p-3p
- mmu-miR-802-5p
- mmu-miR-291b-3p
- mmu-miR-194-5p
- mmu-miR-466b-3p
- mmu-miR-1b-5p
- mmu-miR-362-3p
- mmu-miR-17-5p
- mmu-miR-384-5p
- mmu-miR-15a-5p
- mmu-miR-7078-3p
- mmu-miR-30a-5p
- mmu-miR-298-5p
- mmu-miR-654-5p
- mmu-miR-1192
- mmu-miR-669k-3p
- mmu-miR-133b-3p
- mmu-miR-30c-5p
- mmu-miR-467f
- mmu-miR-30e-5p
- mmu-miR-669c-3p
- mmu-miR-136-5p
- mmu-miR-466f-3p
- mmu-miR-7b-5p
- mmu-miR-466n-3p
- mmu-miR-466c-3p
- mmu-miR-466l-3p
- mmu-miR-466d-3p
- mmu-miR-669i
- mmu-miR-467g
- mmu-miR-297b-3p
- mmu-miR-669h-3p
- mmu-miR-149-5p
- mmu-miR-129-5p
- mmu-miR-466a-3p
